Disease: Dysgerminoma of ovary
Species: Homo sapiens
Database: DisGeNET, all sources
UMLS: C0346185
Class: Neoplastic Process

Score below 0.1, mostly text-mined (6):
- BRCA1 (BRCA1 DNA repair associated)
- BRCA2 (BRCA2 DNA repair associated)
- ACE (angiotensin I converting enzyme)
- KIT (KIT proto-oncogene, receptor tyrosine kinase)
- PTEN (phosphatase and tensin homolog)
- IGHV1-12 (immunoglobulin heavy variable 1-12 (pseudogene))
